Organism: Homo sapiens
Source: Harmonizome dataset GWASdb SNP-Disease Associations
Set type: disease
Association: gene-disease associations by manual GWAS curation
Measurement: genetic association by data aggregation from genome-wide association and other genetic association studies

Genes (1138):
HECTD4, ALDH2, CCDC63, SGCD, TF, BRAP, HFE, SRPRB, MYL2, ADH1B, RAB6B, MYLK, OAS3, CUX2, FLT1, ADD1, CCDC14, JPH1, LPP, PARP2, CCDC91, NFAT5, PGM1, TOPBP1, SETD5,
SERINC2, AUTS2, ARHGAP10, UNC79, PKNOX2, BACH2, KCNB2, LINC00158, C15orf32, CTBP2, NRXN1, SLC6A6, THSD7B, KIAA0040, GRM3, CRADD, NSG1, LMO1, MBNL2, MYOM1, OR1L6, LYZ, MAP3K4, PLEKHG1, MALT1,
PDZD7, KRT3, IYD, FAF1, TMEM108, HRH1, PTP4A2, NEIL2, TMEM132D, TRPM8, ZNF827, FAXC, HIVEP1, LOC283299, TJP1, CNTNAP2, MYBL2, PPP2R2B, WDR64, ENPP6, NOX5, PRAG1, ULK4, PCDH9, NAA35,
RPH3A, PCNX1, ANKS1A, PLCL1, CACNA2D4, LINC00578, KCND2, HSP90AA1, TLR1, BCKDHB, MYH14, MTR, LINC00479, RANBP17, FCRLA, MUC7, MRPS21, LOC339568, ST3GAL1, CNTN6, MB21D2, DNMT3B, PTPRJ, FAT1, NAV2,
ENDOD1, OLFM3, SYT6, ADAMTS14, SGCG, GNAS, CSMD1, NRDC, PARP1, SEMA3E, SHC3, SLC6A11, MAVS, H3-3A, SELE, PLCG2, HIP1, ERAP1, NDST4, SEMA6A, ESRRG, OPCML, GLIS3, ZNF239, ANO6,
BDKRB2, RERG, BPTF, CCDC178, MSMB, DDX5, ITGA9, DCC, STARD13, TUB, BIRC5, ESR1, RAPGEF1, ENPP1, STK32A, CNPY1, ALK, IL36RN, RAD52, EXOC5, SLC26A4, SEPTIN9, ARID3A, ANXA13, MOV10L1,
ADGRL3, ADGRD1, APOLTP, CAST, JPH3, USP42, METTL5, SELL, USH2A, PPP3CB, CEACAM6, TMEM135, NMRK1, UTP11, DCLRE1A, CDH13, AGPAT5, SYNGR1, CYP4F3, FSD1L, LASP1, PRKCH, WIPF3, GPR12, ZNF503-AS1,
TMEM63C, CCDC150, FRMPD2, RBFOX1, CACNB2, OLFML1, PSMD9, AIFM3, ANXA11, SH3GL3, HPSE2, GOLM2, C14orf132, PGM2L1, MYO16, FYB1, PHACTR3, PCDH15, MGAM, LOC150935, TNNT2, SNX29, EHF, SUPT3H, SIMC1,
CEP83, KLHL2, TMEM132C, GRIN2A, FLNB, MIR100HG, C1orf167, TBL1XR1, DHX29, MSI2, TFB2M, ACTN3, MOB3B, LYPD6B, RYR3, CPT1A, NBEA, CCDC85A, DLGAP2, PLXNA4, PELP1, TPO, TTC39C, TBC1D2B, EHBP1,
KCNC2, KRT76, TSHB, NCALD, NPTXR, NRP2, FHIT, CSTPP1, KCNMA1, VCAM1, ANO1, LPCAT1, TOX3, PRDM12, ASAP1, RPAP2, IL12B, TMEM156, AHSA1, VAT1, SPG11, GMFG, MTREX, GLMN, OR10A6,
SLC2A14, NKAIN2, CNTN4, DOCK2, ATR, LRP8, CSMD2, OSBPL6, ZNF224, TSHZ2, MICAL2, DOCK8, LARGE1, KCNQ5, MINDY4, KRT1, LSP1, DDC, PLEKHA7, NPAS3, CACNG2, SNX16, C1orf146, EVI5, ELOVL5,
ENTPD7, ZNF850, UCHL3, AMMECR1, PRDM1, LRFN2, TAF11, EFNA5, ZNF623, IFNL1, ZC3H7A, ANO3, ERG, TNXB, STK32B, FASTKD1, APBA2, KDR, PLA2G4F, DTX1, CYP4F8, KIAA1191, CNBD1, CSGALNACT1, GTF2IRD1,
PDZD8, AGXT2, TLN2, CCSER1, KCNQ1, KANK1, TPK1, MASP1, GLRA3, AOX1, PCSK5, SLC37A3, SLC8A1, UST, PLXNC1, RIMBP2, SHANK2, KIF6, DLGAP1, CEMIP, MACROD2, MEIS2, RASGRF2, RYR2, IRAG2,
COLQ, RBM5, MMD, PEX5L, ENAH, SIRPG, SDK1, CBLL1, PDZRN4, EGFR, PRKCA, ZBTB21, OSBPL5, LCLAT1, LOC100422737, CSNK1G3, GUCA1C, ZNF592, METTL4, HCN1, PMF1, PARD3B, NCAM2, CAT, GPC5,
TNFAIP8, GRIA1, TAF1A, GRB10, HACD4, PDE1C, STX8, TNN, SLC22A5, NTF3, SOBP, KCNIP1, LHFPL6, GDA, CLIC5, GALNT2, CASC15, CNGB3, CCBE1, MUC16, KANSL2, LOC100505592, IMMP2L, RAB38, GABRR2,
CCNT1, CARD8, RBM6, SP140L, HECW1, SCLY, UBE2F-SCLY, GUCY2D, PECR, TXNDC2, ALPK2, ASAP3, SRFBP1, BMPER, CPE, PIK3C2B, IGF1R, CACHD1, ZNF284, ARSG, FARS2, TMEM168, AOX2P, ZNF225, SLC14A2,
CGNL1, SAXO1, COX7B2, LOC728755, DIPK1A, TSPAN2, GMDS, SIK3, PLEKHA8P1, IGF1, ZNF532, SOX5, OXR1, SMAD7, GRIN2C, SAMD4B, NAE1, ASB13, LAMA2, P2RY2, TDRD5, SULF1, EFEMP1, RPL5, NAP1L4,
LGALS2, PPM1H, SYT9, ANO10, EPHA7, SLC43A2, RNF175, KIAA1217, RABGAP1L, INPP4B, MED25, GABRG3, LOC100506023, CREG1, FLJ16171, MASTL, ITIH5, ZRANB1, CIT, ZNF609, PTPRS, BTBD16, ST3GAL3, KCNK13, CARS1,
SEZ6L, NOS1, LOC100379224, CTNNA2, CUTC, SERPINA7, MCUB, SLC39A10, PKD1L2, SYK, LEMD2, CPVL, SYCP1, PTPRK, TXNRD1, RUNX2, PRR5L, SYNJ2, NEDD9, CMC1, PRKG1, RRAS2, C5orf24, ZFAND3, NTRK2,
EMB, NBEAL1, OFCC1, ESPNL, RIBC2, ENOX1, WHR1, ST18, TOMM20, C1orf21, PATJ, ARRB2, SACS, SLC9A2, CNOT6L, PODXL, SS18L1, TTC27, ETV3L, ARL6IP5, PITRM1, FREM1, COL24A1, LRP1B, NDFIP1,
ABCG1, GRK5, TUBB, BIN1, TDRD3, SOX6, ZSWIM4, MSH3, SLC1A1, CDH23, EXOC4, DOCK6, MANF, DCAF1, RBM15B, MTMR12, SYT8, BAG3, GINS4, POP1, UBE2F, HS3ST5, PPARG, AKAP13, TEX26,
TMEM244, ITGBL1, SPAG16, CPNE5, OPA3, GRK4, LOC339622, A4GALT, SLC9A8, ABCC13, GABBR2, PCOLCE2, CLSTN2, AKAP9, DAB2IP, STK40, SPON1, KLF12, CPM, LINC00470, GRM5, KLHL28, SGPP1, FLT3, LAMB4,
SKIC2, LRRD1, DNM3, MAGI2, KSR1, FLJ46010, KCNK18, ASTN2, ADIPOR2, RBM18, PTPRD, KIF5A, CCDC93, ARSJ, SYCP2L, CD40LG, PIK3CA, CAPZA1, EBF2, LCP1, TTC7B, PHACTR2, DSCAM, EYS, PCSK2,
SLC38A12, COL11A1, PPARGC1B, VAT1L, IPMK, EML6, KRIT1, CTNNA3, TMEM43, TTC12, MBOAT1, PBX1, PLA2G4D, OXTR, CCDC148, ATXN2, CASP7, AKR1C3, PIGG, PRSS46P, TMEM45A, STX7, ERC2, INSR, NELFE,
ZNF563, MTARC2, CAB39, ANKIB1, TTBK2, LOC100505478, AP3D1, TTC17, RFC5, ABCA12, MYO1H, CCNE1, ATXN10, COL5A1, CACNA2D2, RPL3L, CDYL2, OR1Q1, DACH1, MCTP2, CEACAM3, CHD7, DRC1, RGS12, ADAMTSL1,
NCOA5, ARHGEF10L, REPS1, PRDM14, SLC44A3, EFHD2, APP, FMN2, MBD6, PPP2R2A, IQGAP2, ABCC1, SRL, MTARC1, DHX37, NYAP2, GRIN3B, OAS2, SLC8A3, GAD1, LAMC2, LRRK1, WWTR1, KCNH1, PERP,
MED4, RAPGEF5, NCR2, SEC14L1, TAFA1, CDH20, MAML2, CPQ, PHF3, VWC2L, SLIT1, ITPR2, VWF, TGFBI, MELK, DGKB, CDK14, PAX5, GPR137C, SHOC2, ATP8B4, SLF2, LOXHD1, CHRNA7, MICU3,
ABTB2, MGAT5B, AP2M1, DCLK1, DMD, CTNND2, MSH4, MAN1A1, ATXN3, CLBA1, CAMKMT, FGF14, FBXL20, TATDN2, LINC02145, SLC25A27, POLR2L, VPS33B, PHF21A, ZNF786, FNDC8, REPS2, MC1R, PDZRN3, MAST4,
GATAD1, NRG1, OSBPL10, MAP3K1, CPAMD8, HGD, PDE10A, EEFSEC, FBL, ANKFY1, FDXR, VPS11, VPS4A, PCCA, SULT6B1, PDLIM1, FAM117B, DHRS1, CSMD3, FTO, SLC7A11, TLK1, TNIK, THSD7A, ADAMTS18,
PXDNL, ASPN, CNTLN, MYOM3, LDLRAD3, PHF20L1, MYL7, SLC9A9, LRP6, IGF2R, PDE4B, SYNPO2, MDFIC, APOLD1, ERBB4, RLF, GRIN2D, LARP7, ZNF462, SHISA9, EYA2, IL6R, APOL5, UTRN, GPR158,
MGMT, MFAP5, GP5, SEMA5A, MAD1L1, TMEM255A, CACNA2D1, FRY, CLASP2, SLC22A11, TEX29, SLC22A4, GRAMD2B, PFKP, TEAD1, ADGRE1, PROS1, MUCL3, LCE2C, FSTL5, DNAH7, DNAH2, EIF3H, SLFNL1, VWA8,
ECHDC3, CRYBG3, GLIS1, CRMP1, EXOC6B, P4HA1, SLC4A10, RAP1GAP2, FMO3, SLC28A1, RALB, NRAP, PEX1, GREB1, LMNTD1, CALD1, PLCL2, CHIA, CLEC4M, SNTG1, LRBA, CUBN, ADCK1, AQP9, EFCAB10,
RAB27A, ANKS1B, TRPM3, QRFPR, RNF216, CDCA8, P2RY6, COX18, OSBPL1A, LRRN2, TAFA4, SLC40A1, ARHGAP15, DNAJB11, LDLRAD4, CREB5, CACNA2D3, LRRIQ3, STK31, TDRD6, LOC284395, UBE4B, FNBP1L, OVOS2P, WNK1,
SNTB1, ARNT2, PHF2, PPP1R1C, SNTG2, LOC100507205, GPR139, ZGRF1, SUSD5, UAP1L1, SYNE2, NOS1AP, POU2F3, TRAPPC9, SMARCB1, MPP7, CNTNAP4, MCF2L2, KAT2B, SSBP3, ORC5, ARL10, KCNQ3, DCTN2, ETV6,
GJB6, TBC1D5, MED1, ECT2L, KLHL11, B3GNT2, DNER, KLF16, AXDND1, SCAF4, ZNF415, TBC1D8, GCOM1, SMAD9, PRTFDC1, CDC25A, DNAH6, ADCY9, NTPCR, ARHGAP24, IGSF21, BRD10, PFKFB2, CAMK2D, EDIL3,
MAPRE2, LINC00189, ACP6, JPH2, PLEKHB1, EBF1, TBXAS1, UNC13C, FNTB, ANK3, ABCC4, SLC52A3, ERGIC1, STXBP5L, FLACC1, MALRD1, THSD4, TRPC1, NELL1, CAP1, PDZD2, CELF4, PPFIBP2, HSPH1, PPT1,
MAP4, NLRC5, DENND3, CPED1, NTNG2, DNAH8, RNF217, PCAT4, UGP2, DOP1B, CDK12, GRM7, SLC25A44, ZNF521, PTPRF, SH3PXD2A, BICD2, CXCR5, EFCAB8, ATP2C2, MOXD1, NSMCE2, TSG1, SETD2, WSB1,
SAMSN1, LRRC4C, SLC25A37, DNASE1L3, SLC27A2, SLCO1B7, RBM48, ZNF385D, PAX7, GATD1, MYO10, HABP2, SCD5, PCP4, MAP3K20, ARHGEF18, RAD51, SMYD1, CEP290, LILRA1, TMEM128, KSR2, TRIM62, LINS1, RGS7,
CAMTA1, XPO7, DPYSL3, STRN4, ATP8A2, PRKAG2, ARHGEF3, PIK3CB, CEMIP2, MDN1, DAB1, GRIA4, MYH10, DOCK3, NELL2, TBX15, EEF2K, SORCS1, ZFR, DOCK1, HEMK1, ST6GALNAC3, IFT88, ROR2, TPST2,
WASHC4, NEDD1, PRNP, DLG2, COL23A1, TRIM25, LOC643542, EAF2, NPHS2, TRPV4, GALNTL5, HIVEP2, WWOX, ADCYAP1R1, ABCB1, ZNF365, EOLA1, ELAVL4, DPP4, HTR7, MKRN2, TYMS, SCARA3, RETREG1, PRR16,
DYRK1A, ZNF804B, ZYG11A, RREB1, ADH1C, RALYL, DYNC2H1, BTBD9, TTLL10, PALLD, ZNF618, CDH6, ITPKB, TAP2, PHLPP1, PSD3, CORO2B, MRAS, LOC100288798, LOC440600, FAM167A, KCNK9, PKP4, HPS4, CNOT2,
SAMD4A, ZHX2, CEP152, LOC100533997, EXPH5, RASA1, MLYCD, KICS2, DDAH1, WDR18, SLFN5, AGPAT4, NGF, JAG1, PARN, PLXNB1, CCDC13, SRBD1, TRAK1, RORA, OBSCN, NOD1, MYO9B, BPIFB2, CHRNA10,
SOCS6, HYDIN, CEP104, MON1B, TG, ATPAF1, GPHN, TSNARE1, CELF6, SERPINA9, SLC60A1, PALM2AKAP2, FAM133B, GATA5, MMP15, TGFBR3, SAFB2, UXS1, GRM8, SLC35F3, HS6ST2, GPR55, CENPC, VPS54, ITK,
MARK4, CENPP, GCNT2, NFATC1, E2F7, PRKCB, TRAK2, TNRC6A, CATSPERT, UPP2, ADAM32, GUCY1A2, STARD9, MORC1, PDGFC, ZNF236, LVRN, PRMT7, XPR1, SCMH1, DTNBP1, LOC100507195, KCNAB1, SERPINI2, PPM1B,
CHRM2, EPHA5, PDCD6, RPLP2, TRAPPC13, PRDM2, DNAH5, LOC284632, IARS1, ADARB2, SYNDIG1, COPS7B, UNC5B, COL25A1, ZNF460, SLCO1B3, FARP1, ASTN1, FBXL17, POU6F2, NTRK3, LOC100287477, AQP7, USP20, FOCAD,
SVIL, DMXL2, GTF3C5, AGAP1, CFB, RPA1, CDKAL1, RPL27A, ARRB1, TMEM40, C8B, PTPRG, GRHL2

Set: alcohol dependence
A primary, chronic disease with genetic, psychosocial, and environmental factors influencing its development and manifestations. The disease is often progressive and fatal. It is characterized by impaired control over drinking, preoccupation with the drug alcohol, use of alcohol despite adverse consequences, and distortions in thinking, most notably denial. Each of these symptoms may be continuous or periodic. (Morse & Flavin for the Joint Commission of the National Council on Alcoholism and Drug Dependence and the American Society of Addiction Medicine to Study the Definition and Criteria for the Diagnosis of Alcoholism: in JAMA 1992;268:1012-4). Disorders related to or resulting from abuse or mis-use of alcohol. (Experimental Factor Ontology, EFO_0003829)
Link: http://jjwanglab.org/gwasdb/gwasdb2/gwasdb2/go_trait/DOID:0050741
